Relations of Homo sapiens HABP2 in MSigDB transcription factor motif sets, through Pathway Commons

HABP2 has its expression controlled by CEBPG; CUX1; FOXA1; FOXF2; FOXO4; GATA1; HNF1A; LEF1; MSX1; ONECUT1; PAX4; POU2F1; SRY; TCF3; TCF4; VSX1; ZBTB18; ZHX2.